Disease: combined immunodeficiency due to moesin deficiency
Species: Homo sapiens
Database: GenCC gene-disease validity submissions
Identifier: MONDO:0010514

Genes (1):
- MSN (moesin): moderate (x-linked, Ambry Genetics); definitive (x-linked, ClinGen) PMID:10444190 PMID:22875842; strong (x-linked, Labcorp Genetics (formerly Invitae)) PMID:27405666 PMID:28378256; supportive (x-linked, Orphanet) PMID:27405666; 1 more
